Organism: Homo sapiens
Source: KEA3, GTEx.coexp library
Content: genes co-expressed with the kinase across GTEx samples

Co-expressed genes (300):
NISCH, CDH22, GRM1, SKOR1, POLE, MYT1, SRRM4, C3orf18, GRIK5, CFAP74, PHTF1, KCTD2, TRIM67, TRIM37, PIAS4, STXBP5L, MIR9-3HG, DNAJC18, CTSF, CAMTA2, RETREG2, STRC, DDX25, ABCB9, IGSF21,
AKAIN1, MMP24, SCNN1D, PRRC2A, CNNM1, DNM1, SPTBN4, SSX2IP, AP3B2, TLX3, SLC8A2, XKR7, PPM1E, MADD, KLHDC9, EPHA6, MAST1, VPS53, COPRS, GRID2, CROCCP3, PCP2, IFT38, EN2, STX1B,
BSN, TCEA2, RASGEF1C, WDR97, PWWP3A, DISP2, KCNQ2, ADAM11, ARHGEF33, ZIC3, TMEM266, CELSR3, EVI5L, GRIN2C, APBB1, CPNE9, TUBB4A, RGS11, CCDC177, SYNGR1, GPR162, GALNT9, PRKCZ, CKMT1B, SUGP2,
CRAMP1, BSN-DT, CACNA1B, PI4KA, CIC, KCNT1, KCNC1, ACAP3, SRSF12, FAM184A, CAMK4, CDH10, LRRC37B, FGF17, MAP3K12, ZFHX2, RTL5, TTBK2, CACNA1A, NDUFA6-DT, C14orf132, NRXN3, FRS3, RBFOX2, IQSEC3,
GRK4, KASH5, ZNF709, DAB2IP, TRIM3, SH3GL2, LINC02693, STXBP1, PAX6, PPP2R5B, SLX4, SYCE1, AMER3, LAS1L, POMT1, SLC26A10P, BARHL2, TDRD6, TRIM17, MICAL3, MYT1L-AS1, NBEA, GRM4, IP6K1, DIRAS2,
RUSC2, SLC25A41, PTCHD1, CBLN1, ADD2, RPS6KL1, NDRG3, DZIP1, PTPRR, ZIC5, PRRT2, DGCR5, ELAVL3, ABCG4, SYNE1, OPCML, ASIC3, GABRD, YPEL4, GPR137C, OPRM1, FAM135B, SHF, CLIP3, CPLX2,
TMEM240, RIMS1, LINC02054, NEUROD2, ACD, CNPY1, PLK5, UNC80, LRFN4, PRRT1, GRIK2, IGDCC3, HTR5A, PRR35, PKD1, ZNF233, KIAA1614, SCN2A, ZIC4, ARHGEF25, FAM241B, ZNF385C, SRRM3, ZNF382, RHOXF1,
PCLO, PARD6A, RASGRF1, PAFAH1B1, SLC12A5, IGLON5, THOP1, MATCAP1, LINC00533, GPR137, BARHL1, HECTD4, MPP2, PNMA1, PPIP5K1, TLCD3B, RNFT2, RHBDL1, FAXC, SPTAN1, OTUD3, LINC02396, LZTS3, ENO2, KLC2,
RADIL, B4GALNT1, MAPK8IP3, ABCA17P, UPF3A, CA10, PLD6, TMEM151B, UNCX, LINC00304, PCDHA8, CDKL2, NRIP3, NMNAT2, HEATR4, KCNA1, CACNG2, NPTX1, SAMD14, DTX3, TMEM132E, RNF112, QRICH2, MORN1, SCAND3,
ZFYVE28, ADGRL1, UBTD2, DCTN1, ZNF653, CRTC1, ARHGEF11, C16orf86, CDH18, L3MBTL1, KIAA0513, RTN4R, KCND3, SLC35F4, GFY, CAMKK2, ZNF781, UNC5A, KCNAB3, DPY19L2P4, ADAM22, CDYL2, CABLES2, ZNF607, AJM1,
FAM216A, MAPKBP1, CATSPER2, BRICD5, WSCD2, CNTNAP1, PCDHA9, CCDC175, SCRT2, TRIM46, CLVS2, TRIM9, SBF1, CSRNP2, L1CAM, PTDSS2, SLC1A6, PPFIA4, SRGAP3, CCDC180, TMEM145, KCNK9, NRXN2, MEGF11, ANKRD19P,
PCBP3, TMEM178A, LINC02610, DOC2A, MTCL1, MTCL2, DHX30, PGP, ZNF821, KLHDC3, ZIC2, STPG1, MIR124-1HG, ATP2B2, RIT2, SLC6A7, MCF2L, ANKRD13B, FAM153CP, RBFOX3, TDRKH, CKB, LETM2, PAK5, MICAL2

Kinase: PIP5K1C (phosphatidylinositol-4-phosphate 5-kinase type 1 gamma)
